tRNA stabilization
Xenopus tropicalis, Gene Ontology annotations

Prevention of degradation of tRNA molecules.

Identifier: GO:0036416
Parent terms: is a regulation of tRNA stability; is a RNA stabilization; is a negative regulation of tRNA catabolic process
Aspect: biological process
Evidence codes: ISS sequence or structural similarity

Genes annotated directly (1):
- nsun2 (NOP2/Sun RNA methyltransferase 2): acts upstream of or within, ISS
